# poly(A)-dependent snoRNA 3'-end processing

Organism: Dictyostelium discoideum
Source: Gene Ontology annotations
Aspect: biological process
Evidence codes: IBA biological aspect of ancestor

Any process involved in forming the mature 3' end of a snoRNA molecule linked to prior polyadenylation of the 3'-end of the precursor snoRNA.

Genes annotated directly: involved in, IBA (6):
- DDB_G0271396 (hypothetical protein)
- DDB_G0276783 (hypothetical protein)
- DDB_G0284053 (hypothetical protein)
- DDB_G0291310 (hypothetical protein)
- DDB_G0291328 (hypothetical protein)
- exosc10 (3'-5' exonuclease)

Identifier: GO:0071051
Synonyms: polyadenylation-dependent snoRNA 3'-end processing
Parent terms: is a sno(s)RNA 3'-end processing
